Organism: Homo sapiens
Source: Harmonizome dataset GO Biological Process Annotations 2025
Set type: biological process
Association: gene-biological process associations from curated gene annotations
Measurement: association by literature curation

Genes (67):
ADAM9, ADRA2A, ARHGEF5, CCL19, CD24, CRIPTO3, DAB2IP, DIRAS1, DIRAS2, DRD4, DUSP19, DVL2, EDN1, EDN3, ELANE, ERBB2, ERN1, EZH2, FGF1, FGF13, FGF18, FGFR1, FLT1, FLT3, GH1,
GHR, HRAS, IL34, INSR, LRRK2, MAP2K7, MAP3K10, MAP3K11, MAP3K12, MAP3K13, MAP3K4, MAP3K5, MAP3K7, MAP4K2, MST1R, NEK10, PDCD10, PDGFA, PDGFB, PDGFRB, PIK3CG, PIK3R5, PIK3R6, PKN1, PLA2G1B,
PTPN1, RASGRP1, ROBO1, S100A12, SASH1, TANK, TAOK3, TENM1, THBS1, TLR4, TLR6, TNF, TNFRSF11A, TNFSF11, TPD52L1, TRAF6, WNT5A

Set: positive regulation of MAP kinase activity
Any process that activates or increases the frequency, rate or extent of MAP kinase activity. (Gene Ontology, GO_0043406)
Link: http://amigo.geneontology.org/amigo/term/GO:0043406
